Mulibrey Nanism
Homo sapiens, DisGeNET, all sources

UMLS: C0524582
Class: Disease or Syndrome

Score 0.3 or more (1):
- TRIM37 (tripartite motif containing 37)

Score below 0.1, mostly text-mined (6):
FGF1, HTC2, PRKN, PEX5, MUL1, CBLL2
